Organism: Homo sapiens
Source: CellMarker 2.0
Tissue: Breast
Condition: normal

Marker genes (3):
- CD274 (CD274 molecule): reported as PD-L1; experiment (PMID 31061067)
- CD8A (CD8 subunit alpha): reported as CD8; experiment (PMID 31061067)
- STIL (STIL centriolar assembly protein): experiment (PMID 31061067)

Cell type: Lymphocyte, Breast
Cell Ontology: CL:0000542
Papers: The Immune Microenvironment in Hormone Receptor-Positive Breast Cancer Before and After Preoperative Chemotherapy. Clinical cancer research : an official journal of the American Association for 2019 (PMID 31061067)
